ZNF740 (zinc finger protein 740)
Homo sapiens, ChEA3 tissue library, colon

Content: genes co-expressed with the factor in samples of this tissue

Co-expressed genes (300):
WDR82, TATDN2, MTMR1, FAM53B, UBN1, AP3M2, ZBTB14, MAP3K7, INPP4A, PYGO2, SMCHD1, ADAR, RASGRP1, CMTR1, RPL19, XPO6, BRD7, KDM3B, MSL1, PIP4K2B, EEF1A1, MARCHF7, TOPBP1, PCMTD2, NSD1,
INO80, NT5M, RPL30, TOP2B, VPS26B, ZFP62, SRSF1, KLHL36, TMPO, ATXN7L3, USP19, ALOX12, MAML1, GRK6, ZBED10P, AGO4, FAM199X, ZNF12, MAPK1, MBP, ZNF202, WAC, ZNF770, RPL13A, GMEB2,
YY1, HMGN4, TCF7, RBM12, TEKTIP1, ZXDC, TRAF3, RBM4, RPL14, EIF3D, LSM14B, ZNF24, NAP1L4, PDE7A, MATR3, PATZ1, EIF4B, TEX22, RYK, AGGF1, EEF1B2, UBTF, ZNF746, PCP2, HIRA,
BLTP2, SNX10, VHL, RPL12, THAP12, DDX5, PDS5A, DOC2GP, TASOR, CELF1, RPL6, CARS2, TBC1D14, PRP4K, RNF220, SUN2, TADA2B, MTPN, CNOT6, RPA2, SP1, LTA4H, MCM3AP, CPSF6, ATAD1,
ZC3H11A, CDC40, ORMDL1, NEK9, BAZ1B, MIOS, RPL15, NAP1L1, RBM26, GID8, MLLT6, RPL31, USP1, CNOT8, DHRS13, STK4, CTBP1, XRN2, DCK, RFXAP, OGT, PPM1M, LSM14A, RPL11, MARCHF9,
RPL7, RPS15A, OPRL1, ZBTB26, CUL4A, SEC24C, MAP3K1, SENP6, UBP1, SLC71A2, CD2BP2, ANAPC5, NSD3, BCLAF1, LFNG, EIF3L, NIN, PBX2, KLHL2, EIF2S3, AC012358.4, CDCA7L, NOP9, SNN, RETREG2,
ASB1, SND1, TMED8, NUP50, BICD2, SNX1, RCAN3, ZSCAN29, EPC2, RP11-320L11.2, PAPOLA, LMNB1, SLC7A6OS, RMP64, RPL7A, AKT1, STT3B, ZNF33B, GMPS, SOCS7, RPS25, RBAK, CDC42SE1, HSD17B1P1, NUP205,
SLC18B1, ATMIN, SLC7A6, KLF13, FAM78A, BUD13, AGER, USP24, ICE1, C6orf62, USP7, LEF1, LRPPRC, EXOC7, AASDH, CNTRL, PUM2, RIF1, EPB41, TPP2, TRIM25, YEATS2, STARD7, BCL11B, MBTPS1,
RPS6, DGKZ, SS18L1, SMARCAD1, DHX9, AHCTF1, ZNF318, SEMA4D, CCDC117, CSK, ZDHHC18, TNRC6C, UHRF2, AXIN1, RNF149, FBXW2, TCF20, MLH3, KLHL22, RASA3, ZNF592, U2SURP, ZNF207, IRF5, HIF1AN,
ZZZ3, ZNF890P, SMC4, C11orf21, TGS1, CEP192, CDKN1B, TBL1X, UPF1, DENND4B, DENND11, XPOT, S1PR4, TBC1D10C, TNPO3, POLG, RPS3A, UIMC1, TRBV7-9, IPO7, GTF2I, UBE3C, CSNK1G2, NADK, DHX34,
LMBR1, RPS27A, SKAP1, NOTCH2, EZH1, CBFB, DDX17, RASGRP2, TPR, CCNY, EIF2B5, CAMK4, RCC2, POLR2B, SAP25, ZNF146, AMIGO1, OSBPL8, KDM5A, FAM117B, AGO1, MEGF9, TRIM35, TRAV12-1, SEPTIN9,
TRIM33, CLPX, VPS41, KLRC4-KLRK1, GNRH1, NCF1B, TRGC1, USP22, FIG4, RAP1GAP2, GZMM, FMR1, MYCBP2, RBM15B, TRBC2, QSOX2, OSBPL11, NUP210, SF3B3, PMPCB, MDN1, ZBTB34, MMS19, ARHGAP45, ATP6V1B2
